lissencephaly 10
Danio rerio, Alliance of Genome Resources disease annotations

A lissencephaly characterized by variably delayed development, mildly to moderately impaired intellectual development and language delay, seizures, brain features consistent with neuronal migration defects that has material basis in heterozygous mutation in the CEP85L gene on chromosome 6q22.31.

Identifier: DOID:0112229
Synonyms: CEP85L-RELATED CONDITION; LIS10
Parent terms: is a lissencephaly; is a autosomal dominant disease
Evidence codes: IEA electronic annotation

Associated genes (1):
- cep85l (centrosomal protein 85L): implicated via orthology, IEA based on CEP85L (Hsa)
